Compound: MYRIOCIN
Species: Homo sapiens
Database: Probes & Drugs

Targets (4):
- SPTLC3 (serine palmitoyltransferase long chain base subunit 3): inhibitor
- SPTLC1 (serine palmitoyltransferase long chain base subunit 1): inhibitor; biochemical pActivity 9.55; cellular pActivity 7.3
- SPTLC2 (serine palmitoyltransferase long chain base subunit 2): inhibitor; cellular pActivity 9.89
- FBXO3 (F-box protein 3): biochemical pActivity 4.8
